general transcription initiation factor activity
Xenopus laevis, Gene Ontology annotations

A molecular function required for core promoter activity that mediates the assembly of the RNA polymerase holoenzyme at promoter DNA to form the pre-initiation complex (PIC). General transcription factors (GTFs) bind to and open promoter DNA, initiate RNA synthesis and stimulate the escape of the polymerase from the promoter. Not all subunits of the general transcription factor are necessarily present at all promoters to initiate transcription. GTFs act at each promoter, although the exact subunit composition at individual promoters may vary.

Identifier: GO:0140223
Synonyms: basal transcription factor activity; general transcription factor activity; GTF activity
Parent terms: is a molecular_function
Child terms with annotated genes: RNA polymerase III general transcription initiation factor activity (1); RNA polymerase I general transcription initiation factor activity (1); RNA polymerase II general transcription initiation factor activity (4)
Aspect: molecular function
Evidence codes: IEA electronic annotation

Genes annotated directly (2):
- dr1.L (down-regulator of transcription 1 L homeolog): enables, IEA
- dr1.S (down-regulator of transcription 1 S homeolog): enables, IEA

Further genes annotated to more specific terms (6):
- rrn3.L (RRN3 homolog, RNA polymerase I transcription factor L homeolog)
- snapc2.L (small nuclear RNA activating complex polypeptide 2 L homeolog)
- taf1.L (TATA-box binding protein associated factor 1 L homeolog)
- taf6.L (TATA-box binding protein associated factor 6 L homeolog)
- taf6l.S (TATA-box binding protein associated factor 6 like S homeolog)
- tbp.L (TATA-box binding protein L homeolog)
